Set: PMC7160552 F2
Species: Homo sapiens
Database: Enrichr library PFOCR Pathways 2023
Study: PMC7160552
Set type: genes read from a pathway figure of a published paper
Resource: https://pfocr.wikipathways.org/

Genes (9):
- DUSP5 (dual specificity phosphatase 5)
- LATS1 (large tumor suppressor kinase 1)
- CDK2 (cyclin dependent kinase 2)
- CDK4 (cyclin dependent kinase 4)
- CDH1 (cadherin 1)
- PADI2 (peptidyl arginine deiminase 2)
- PDE4D (phosphodiesterase 4D)
- STAT3 (signal transducer and activator of transcription 3)
- EZH2 (enhancer of zeste 2 polycomb repressive complex 2 subunit)
